Organism: Homo sapiens
Source: Enrichr library Rare Diseases AutoRIF Gene Lists
Set type: genes associated with a disease
Resource: https://amp.pharm.mssm.edu/geneshot/

Genes (110):
ABCA1, ACAT2, ACBD3, ADM, AKT1, ANGPTL4, APOA1, APOB, APOE, APOL1, ATG5, ATG7, ATM, BAX, BCR, BIK, BOLL, BRCA1, BTD, C2, C5, CA2, CBFB, CCL2, CCL5,
CD14, CD28, CD33, CD38, CD4, CD5L, CD69, COG6, CR2, CRP, CTSD, CTSK, CTSL, CX3CL1, CXCL12, CYP11A1, DBP, DGAT1, DGAT2, EGFR, ERBB2, F2, F3, FAS, FGF3,
FH, FOXP3, GAL, GAP43, GBA1, GOT1, HRAS, IGF2R, IL10, IL1B, IL1RN, IL6, INA, INS, LAMP1, LAMP2, LCAT, LDLR, LIPA, LPL, M6PR, MAFB, MAK, MGAT3, MSC,
MTOR, MUC1, MYC, MYH11, NF1, NMB, NPC1, NPC1L1, NPC2, PCSK9, PLS3, PNLIP, POMC, POR, PRKN, PTH, RAN, RICTOR, RPTOR, SCARB1, SF1, SMN1, SMPD1, SOAT2, SPIC,
SRF, STAR, STAT3, TF, TG, TNF, TP53, TSPO, UCP1, VDAC1

Gene set: Lysosomal Acid Lipase Deficiency
